Organism: Mus musculus
Source: miEAA, miRWalk GO mature

microRNAs (1):
mmu-miR-26a-5p

microRNA set: GO0006704 glucocorticoid biosynthetic process
